Organism: Homo sapiens
Source: Enrichr library DisGeNET
Set type: genes associated with a disease
Resource: https://www.disgenet.org

Genes (20):
TRPV4 ADAMTSL2 COL2A1 VEGFA COL11A1 COL9A1 SOST FLT1 DLL3 TRAPPC2 LRP5 DKK1 KREMEN1 FLNA NR1D1 BCL2 KDR GLB1 HSPG2 THRA

Set: Van Buchem disease
